Compound: COMPOUND 6LI [CHAN ET AL., 2022]
Species: Homo sapiens
Database: DGIdb

Targets (4):
- KIT (KIT proto-oncogene, receptor tyrosine kinase): inhibitor; GuideToPharmacology
- FLT3 (fms related receptor tyrosine kinase 3): inhibitor; GuideToPharmacology
- TIE1 (tyrosine kinase with immunoglobulin like and EGF like domains 1): inhibitor; GuideToPharmacology
- AXL (AXL receptor tyrosine kinase): inhibitor; GuideToPharmacology
